Organism: Rattus norvegicus
Source: Rat Genome Database Pathway Ontology annotations
Evidence codes: ISO sequence orthology

Genes annotated directly: ISO from SMPDB (59):
Abcc8, Abcc9, Adrb1, Agtr1a, Atp1a1, Atp1a2, Atp1a3, Atp1a4, Atp1b1, Atp1b2, Atp1b3, Atp1b4, Atp2a2, Cacna1c, Cacna1g, Cacna1h, Cacna2d2, Cacnb1, Calm1, Chrm2, Dlg1, Fxyd2, Hcn4, Itpr1, Kcna5,
Kcnd3, Kcne1, Kcne2, Kcnh2, Kcnip2, Kcnj11, Kcnj2, Kcnj3, Kcnj4, Kcnj5, Kcnj8, Kcnk1, Kcnq1, Mylk, Plcb1, Pln, Prkaca, Prkar1a, Ryr2, Scn5a, Slc8a1, Snta1, Sntb1, Sntb2, Tnnc1,
Tnnc2, Tnni1, Tnni2, Tnni3, Tnnt1, Tnnt2, Tnnt3, Tpm1, Tpm2

Pathway: nadolol pharmacodynamics pathway
The pathway of nadolol-target interaction and of the biochemical or physiological responses to drug. The drug is non-selective blocker of adrenergic receptor beta. Genetic variations can cause differences in the response of the organism to the drug.
Identifier: PW:0002261
Parent terms: is a nadolol drug pathway
